Phenotype: abnormal homologous chromosome pairing
Species: Schizosaccharomyces pombe
Database: PomBase single-locus phenotype annotations
Description: A cellular process phenotype in which homologous chromosome pairing during meiosis (synapsis) is abnormal. Synapsis is the process in which the side by side pairing and physical juxtaposition of homologous chromosomes is established and maintained. Pairing may be assayed globally or at one or more specific loci.
Identifier: FYPO:0003024
Synonyms: abnormal homologous chromosome pairing at meiosis; abnormal synapsis
Parent terms: is a abnormal cellular process during meiotic cell cycle; part of abnormal meiosis
Child terms with annotated genes: abnormal homologous chromosome pairing at cis-acting homologous chromosome pairing region (10); decreased global homologous chromosome pairing (1); decreased regional homologous chromosome pairing (3)

Genes whose perturbation gives this phenotype (1):
- num1 (dynein-anchoring factor Num1): num1delta (deletion, microscopy) PMID:16585273

Further genes annotated to more specific terms (14):
bqt1, ctf1, hop1, mek1, mmi1, omt3, pab2, pcf11, rec10, rec8, rhn1, rna15, seb1, sme2
